GO term: anterograde axonal transport of neurotransmitter receptor complex
Species: Gallus gallus
Database: Gene Ontology annotations
Description: The directed movement of a neurotransmitter receptor complex along microtubules from the cell body toward the cell periphery in nerve cell axons.
Identifier: GO:0140231
Parent terms: is a receptor localization to synapse; is a neurotransmitter receptor transport; is a anterograde axonal protein transport
Aspect: biological process
Evidence codes: IEA electronic annotation

Genes annotated directly (1):
- NETO1 (neuropilin and tolloid like 1): involved in, IEA
